Communicating Hydrocephalus
Homo sapiens, Enrichr library DisGeNET

Set type: genes associated with a disease
Resource: https://www.disgenet.org

Genes (18):
CCDC88C, CDCA7, CRPPA, DNAI1, DNMT3B, FBN1, HELLS, HYDIN, IFT122, MPDZ, P4HB, PTEN, PTPN13, SEC24D, SIN3A, SKI, THAS, ZBTB24
